Gene class: Chemokine
Species: Homo sapiens
Database: Human Protein Atlas

Genes (42):
- CCL1 (C-C motif chemokine ligand 1)
- CCL11 (C-C motif chemokine ligand 11)
- CCL13 (C-C motif chemokine ligand 13)
- CCL14 (C-C motif chemokine ligand 14)
- CCL15 (C-C motif chemokine ligand 15)
- CCL16 (C-C motif chemokine ligand 16)
- CCL17 (C-C motif chemokine ligand 17)
- CCL18 (C-C motif chemokine ligand 18)
- CCL19 (C-C motif chemokine ligand 19)
- CCL2 (C-C motif chemokine ligand 2)
- CCL20 (C-C motif chemokine ligand 20)
- CCL21 (C-C motif chemokine ligand 21)
- CCL22 (C-C motif chemokine ligand 22)
- CCL23 (C-C motif chemokine ligand 23)
- CCL24 (C-C motif chemokine ligand 24)
- CCL25 (C-C motif chemokine ligand 25)
- CCL26 (C-C motif chemokine ligand 26)
- CCL27 (C-C motif chemokine ligand 27)
- CCL28 (C-C motif chemokine ligand 28)
- CCL3 (C-C motif chemokine ligand 3)
- CCL3L3 (C-C motif chemokine ligand 3 like 3)
- CCL4 (C-C motif chemokine ligand 4)
- CCL4L2 (C-C motif chemokine ligand 4 like 2)
- CCL5 (C-C motif chemokine ligand 5)
- CCL7 (C-C motif chemokine ligand 7)
- CCL8 (C-C motif chemokine ligand 8)
- CX3CL1 (C-X3-C motif chemokine ligand 1)
- CXCL1 (C-X-C motif chemokine ligand 1)
- CXCL10 (C-X-C motif chemokine ligand 10)
- CXCL11 (C-X-C motif chemokine ligand 11)
- CXCL12 (C-X-C motif chemokine ligand 12)
- CXCL13 (C-X-C motif chemokine ligand 13)
- CXCL14 (C-X-C motif chemokine ligand 14)
- CXCL16 (C-X-C motif chemokine ligand 16)
- CXCL2 (C-X-C motif chemokine ligand 2)
- CXCL3 (C-X-C motif chemokine ligand 3)
- CXCL5 (C-X-C motif chemokine ligand 5)
- CXCL6 (C-X-C motif chemokine ligand 6)
- CXCL8 (C-X-C motif chemokine ligand 8)
- CXCL9 (C-X-C motif chemokine ligand 9)
- XCL1 (X-C motif chemokine ligand 1)
- XCL2 (X-C motif chemokine ligand 2)
